Disease: spastic ataxia 8, autosomal recessive, with hypomyelinating leukodystrophy
Species: Homo sapiens
Database: GenCC gene-disease validity submissions
Identifier: MONDO:0033043

Genes (1):
- NKX6-2 (NK6 homeobox 2): strong (autosomal recessive, Ambry Genetics); strong (autosomal recessive, Labcorp Genetics (formerly Invitae)) PMID:15601927 PMID:28575651; supportive (autosomal recessive, Orphanet) PMID:28575651; strong (autosomal recessive, PanelApp Australia) PMID:15601927 PMID:28575651; 1 more
